microRNA set: alpha1-adrenergic receptor activity (GO:0004937)
Species: Homo sapiens
Database: miEAA, GO Annotations indirect mature

microRNAs (2):
hsa-miR-484, hsa-miR-10b-5p
